Endothelial cell, Spinal cord
Mus musculus, CellMarker 2.0

Cell Ontology: CL:0000115
Papers: Single-cell analysis of the cellular heterogeneity and interactions in the injured mouse spinal cord. The Journal of experimental medicine 2021 (PMID 34132743) | Cell type prioritization in single-cell data. Nature biotechnology 2020 (PMID 32690972)
Tissue: Spinal cord
Condition: normal

Marker genes (7):
- Cldn5 (claudin 5): experiment (PMID 32690972); review (PMID 34132743)
- Flt1 (FMS-like tyrosine kinase 1): experiment (PMID 32690972)
- Pecam1 (platelet/endothelial cell adhesion molecule 1): review (PMID 34132743)
- Rhs5: experiment (PMID 32690972)
- Slco1a4 (solute carrier organic anion transporter family, member 1a4): experiment (PMID 32690972)
- Slco1c1 (solute carrier organic anion transporter family, member 1c1): experiment (PMID 32690972)
- Vtn (vitronectin): experiment (PMID 32690972)
